agnathia-otocephaly complex
Xenopus tropicalis, Alliance of Genome Resources disease annotations

A physical disorder characterized by mandibular hypoplasia or agnathia, ventromedial auricular malposition (melotia) and/or auricular fusion (synotia), and microstomia with oroglossal hypoplasia or aglossia. Holoprosencephaly is the most commonly identified association, but skeletal, genitourinary and cardiovascular anomalies and situs inversus have been reported.

Identifier: DOID:0060341
Synonyms: agnathia-holoprosencephaly; agnathia-holoprosencephaly-situs inversus syndrome; AGOTC; dysgnathia complex; dysgnathia complex, agnathia-holoprosencephaly; otocephaly
Parent terms: is a physical disorder; is a holoprosencephaly; is a Jaw Abnormalities
Evidence codes: IEA electronic annotation

Associated genes (4):
- trappc10 (trafficking protein particle complex subunit 10): implicated via orthology, IEA based on Trappc10 (Mmu)
- LOC101730723 (forkhead activin signal transducer 3-like): implicated via orthology, IEA based on Foxh1 (Mmu)
- prrx1 (paired related homeobox 1): implicated via orthology, IEA based on PRRX1 (Hsa)
- foxh1 (forkhead box H1): implicated via orthology, IEA based on Foxh1 (Mmu)
